Organism: Mus musculus
Source: RegNetwork

Targets (4):
- Cwf19l1 (CWF19 like cell cycle control factor 1)
- Rfx7 (regulatory factor X, 7)
- Smarca2 (SWI/SNF related BAF chromatin remodeling complex subunit ATPase 2)
- Smarca4 (SWI/SNF related, matrix associated, actin dependent regulator of chromatin, subfamily a, member 4)

Regulator: Ss18l1 (SS18, nBAF chromatin remodeling complex subunit like 1)
